Organism: Caenorhabditis elegans
Source: WormEnrichr library GO Biological Process AutoRIF
Set type: genes linked to the term through PubMed papers that mention both

Genes (39):
- csq-1 (Calsequestrin)
- cup-5 (Polycystin cation channel PKD1/PKD2 domain-containing protein)
- daf-16 (Forkhead box protein O)
- daf-2 (Insulin-like receptor subunit beta;Protein kinase domain-containing protein;receptor protein-tyrosine kinase)
- daf-6 (SSD domain-containing protein)
- dop-3 (Dopamine receptor 3)
- F46C5.9 (WD_REPEATS_REGION domain-containing protein)
- flr-1 (amiloride-sensitive sodium channel family protein)
- gck-3 (Germinal center kinase 3)
- gon-2 (LSDAT_euk domain-containing protein;Transient receptor potential channel)
- grk-2 (G protein-coupled receptor kinase 2)
- gtl-1 (TRPM SLOG domain-containing protein)
- itr-1 (Inositol 1,4,5-trisphosphate receptor itr-1)
- klp-6 (Kinesin-like protein)
- kqt-3 (Potassium voltage-gated channel subfamily KQT member 1)
- lov-1 (Location of vulva defective 1)
- mec-10 (Degenerin mec-10)
- mec-2 (Band 7 domain-containing protein;Mechanosensory protein 2)
- mec-4 (Degenerin mec-4)
- mec-6 (Mechanosensory abnormality protein 6)
- nca-2 (Ion transport domain-containing protein)
- ocr-2 (Ion transport domain-containing protein)
- ocr-4 (Ion transport domain-containing protein)
- odr-10 (Serpentine receptor class r-10)
- odr-3 (Guanine nucleotide-binding protein alpha-17 subunit)
- osm-9 (Ion transport domain-containing protein)
- pept-1 (Peptide transporter family 1)
- pept-2 (Peptide transporter family 2)
- pept-3 (Peptide transporter 3)
- stl-1 (Stomatin-like protein stl-1)
- tax-6 (Serine/threonine-protein phosphatase 2B catalytic subunit)
- tph-1 (Biopterin-dependent aromatic amino acid hydroxylase family profile domain-containing protein)
- unc-2 (Voltage-dependent calcium channel type A subunit alpha-1)
- unc-31 (Calcium-dependent secretion activator)
- unc-43 (Calcium/calmodulin-dependent protein kinase II association-domain domain-containing protein;Calcium/calmodulin-dependent protein kinase type II)
- unc-55 (Nuclear hormone receptor unc-55)
- unc-7 (Innexin;Innexin unc-7)
- unc-77 (Sodium leak channel NALCN)
- unc-8 (Degenerin unc-8)

Gene list: regulation of cation channel activity (GO:2001257)
